GO term: CDP-diacylglycerol-inositol 3-phosphatidyltransferase activity
Species: Saccharomyces cerevisiae S288C
Database: Gene Ontology annotations
Description: Catalysis of the reaction: myo-inositol + CDP-diacylglycerol = 1-phosphatidyl-1D-myo-inositol + CMP + H+.
Identifier: GO:0003881
Synonyms: phosphatidylinositol synthase activity
Parent terms: is a CDP-alcohol phosphatidyltransferase activity
Aspect: molecular function
Evidence codes: EXP inferred from experiment; IBA biological aspect of ancestor; IDA direct assay; IEA electronic annotation; IMP mutant phenotype; RCA reviewed computational analysis

Genes annotated directly (1):
- PIS1 (CDP-diacylglycerol--inositol 3-phosphatidyltransferase): enables, IDA PMID:3005284; IMP PMID:6088233; EXP PMID:6274497; IEA; 3 more
